cysteine-S-conjugate beta-lyase activity
Mus musculus, Gene Ontology annotations

Catalysis of the reaction: S-substituted L-cysteine + H2O = a thiol + NH4+ + pyruvate.

Identifier: GO:0047804
Synonyms: cysteine-S-conjugate b-lyase activity
Parent terms: is a carbon-sulfur lyase activity
Aspect: molecular function
Evidence codes: EXP inferred from experiment; IEA electronic annotation; ISO sequence orthology; ISS sequence or structural similarity

Genes annotated directly (2):
- Kyat1 (kynurenine aminotransferase 1): enables, IEA; ISS; ISO
- Kyat3 (kynurenine aminotransferase 3): enables, EXP PMID:19029248; IEA
